# cadherin11

Organism: Homo sapiens
Source: Harmonizome dataset GeneRIF Biological Term Annotations
Set type: biological term
Association: gene-biological term associations from literature-supported statements describing functions of genes
Measurement: association by literature curation

Genes (7):
- CDH11 (cadherin 11)
- CTNNB1 (catenin beta 1)
- FSCN1 (fascin actin-bundling protein 1)
- GSK3B (glycogen synthase kinase 3 beta)
- HOXC8 (homeobox C8)
- IL17A (interleukin 17A)
- PGF (placental growth factor)
